Organism: Rattus norvegicus
Source: miEAA, GO Annotations indirect mature

microRNAs (1):
rno-miR-101a-3p

microRNA set: regulation of cell proliferation involved in tissue homeostasis (GO:0060784)
